microRNA set: GO0019064 viral entry into host cell via membrane fusion with the plasma membrane
Species: Homo sapiens
Database: miEAA, miRWalk GO mature

microRNAs (3):
hsa-miR-124-3p hsa-miR-335-5p hsa-miR-320a-3p
